microRNA: hsa-miR-30b-5p
Species: Homo sapiens
Database: ENCORI (starBase), predicted sites supported by Argonaute CLIP-seq

Targets (1655):
USP46 SLC7A6 ITGB3 RAPGEF4 FRS2 UBE2D3 BSN FAF2 ZFX ITGA5 PLAG1 SUCLG2 VEZT SEC24C ATP2B2 ELOVL2 FZD5 DOCK4 SOX4 CCDC50 AKAP10 DIPK2A ALG10B MARCHF7 TNFRSF10B
JAK1 CTPS1 OSTM1 PEAK1 ZSWIM6 PRC1 ATAD1 USO1 PCNT IDH1 MLXIP CRKL FUCA1 SRPRA SKP2 SRSF3 ADAM9 RASAL2 SCN1A PREX1 CD80 KATNBL1 PAX9 WDR89 REEP4
ERLEC1 AKT1 SERINC3 MESD NSD2 DCBLD1 RBM26 AC093423.3 PRKX FNIP1 RNF138 KCTD3 CAPZA1 SAE1 CDCA7 PIN4 EPB41L4B ZBTB11 LMBR1 BLOC1S5-TXNDC5 FBXO34 R3HDM1 SNIP1 SELENOT TRIM22
NOL12 ST6GAL1 LPGAT1 CCNJL CPEB3 MIA3 CCDC71L CHD1 ZBED1 C8orf76 RBM15B RAD23B TNFRSF10D NBR1 GID4 MZT1 TMEM135 PPFIA2 ITGA8 VWA8 ZNF184 PHETA1 KLHL28 BAZ2B ACTR10
PDGFRB VAMP3 DNAJC21 ATL3 RAB2B SPRYD3 PNRC2 SEMA6A EDNRA ARF6 GANC UBE2F ASB2 TTLL12 FLVCR1 ZDHHC17 PTK7 ZSCAN29 ARHGEF6 JUNB SUV39H2 SIX4 ERRFI1 SYN1 AASDHPPT
TMEM87B FRMD6 SH3RF1 SACK1F FRMD4A DESI2 SLC35G2 DORIP1 PDS5B HNRNPA2B1 RRM2 MYO1C ATP2A2 ADRB2 RAPGEF2 EEF2K MAST4 NOL4L MEX3B TMX1 TM2D2 RCHY1 TMEM165 CCP110 TBC1D10B
RNF139 UBE2J1 SORBS2 KRAS SACS MAL GSKIP OTUD6B TMED10 SNX27 RRP1B NR3C1 SLC35A5 IRS2 LATS2 SYP STK17B WASL ELF1 HNRNPA1 ITGAV KIF1A VAPA DLG2 PTEN
SNAI1 PPTC7 CKAP5 PRPF40A SOX9 TFAP2A TPP2 LMO3 CD99 ZNF761 WARS1 UBN2 DSG2 MOSMO SEPTIN3 FYTTD1 NOTCH1 AL138752.2 EED GPRIN3 CTPS2 RTN4R MTHFD1 USP14 KMT2C
TOMM70 ADAM19 AC087632.2 EGR3 MGST2 MANBAL ZBTB10 MYPN BACH1 FOSL2 ABCC10 HSPA5 ZBTB38 CCNA1 DTWD1 ZNF286A RGCC DGKZ EPB41L2 ITGA2 CENPQ ATP13A3 ALDH2 STT3B DDI2
POLR1A YBX3 PRRC2C ZYG11B AK3 EPG5 ZBTB44 CNKSR2 SLC7A2 RDX POGLUT3 BAHD1 NACC1 ZNF12 ARID5B MYO9B SRSF7 RAB8A PLA2G12A DHX9 TXNDC12 TENT4B SCML1 CDC37L1 ABRACL
TPP1 QKI GPCPD1 TNPO1 PCDH10 SGTB SLC35B4 CHRM3 CADPS PEG10 TRAPPC14 IFNLR1 GRB10 TRAF3 CHMP2B SLC7A11 MPZL3 YTHDF3 HIPK2 AL445685.3 RIMOC1 RUBCN NCOA7 STK38L FAM177A1
FOXN2 SMC1A RBM15 CFL2 WDR43 TXNDC5 HMGA2 WDR36 GOLGA8A TRIAP1 SLC5A3 ATOSA TGIF1 TNRC6C ARRDC4 BNIP3L TPM4 PON2 ARID1A NLRP1 NUDCD3 BAZ1A HDIP1 SMG8 RARG
CBX8 ACTR3 MATR3 FKTN MTMR12 CBX2 TM4SF1 CNOT6 TSC1 ACP2 ZHX1 CHIC1 PFN2 EFNA3 RECQL KIF5B RNF144B PCLAF PROSER1 SLC29A3 QSOX2 DOC2A ZNF264 SUPT20H TRIQK
IQSEC1 SLC36A1 ZCCHC24 CFDP1 PRKAR1A NLK NDUFA12 MAP3K7 CCNA2 EMCN CWC25 COTL1 STC1 IPO7 SLC2A14 SNX30 GTF2E2 KPNA1 LCLAT1 TCTN3 SRSF10 INO80D KCNRG CDC42BPA GAREM1
CPSF2 FIGN MSI2 CUL2 CLNS1A SGK3 PHTF2 MYO18A TRAPPC8 DDHD2 E2F3 ZNF608 CCDC117 CEP170B MME BPTF TRAPPC10 CRLF3 DOLPP1 CAMK2D COL13A1 DRG1 FAHD1 MARVELD2 ZNF587
TFAM FAM13A NAA15 AC244197.3 IREB2 GLCE HIC2 RFX7 RPRD1A EEF1A1 NT5E FOXK1 CD2AP MAP3K12 PPIP5K2 MIGA1 TEK VCPKMT MTTP BCAP29 PIAS1 UNKL RALGPS2 ALPK3 COQ7
ZNF518A H3-5 LYPLA1 NF1 HBS1L MED6 PLEKHM3 CASP3 HNRNPA0 TBPL1 CZIB HIPK1 DPYD MTNAP1 STX6 OSBPL11 GNAI2 LRRC8D PEX3 SNAI2 GTF2H1 MOCS3 CEP15 KIF3A ZNF281
NUCKS1 MTDH ETV3 PRRG1 LIN28B SEMA5A CACNB2 PPP3R1 KPNA6 BRWD1 MPHOSPH6 INHBA POLDIP2 SLC2A3 TASOR2 TBX5 HNRNPC ATP5MJ IPMK PCGF5 VBP1 AFF1 DHX36 ELK4 NUAK1
REXO4 DSCC1 PALM2AKAP2 POU3F2 STK39 KHNYN SEC23A MPZ ZBTB24 ARL2BP TRAK1 CREM SYNJ2 FNDC3A CREG1 STIM2 ZNF318 ZFC3H1 CDC50A LMAN1 PPWD1 LYPLAL1 TET1 SPAG9 IFFO2
ATP11C DYNLT3 S100PBP RNF114 ZNF680 ZBTB39 CDCA8 CHD9 RUNX1 GLUD1 CISD2 KDM3A PDCD2L HYCC2 LEPROTL1 SYNGR3 PIP4K2A DNMT3A PIGT REEP3 RLIM LIN7C NIN SLC7A5 PICALM
MARK3 RAB15 DPY19L1 MEIS2 POLE3 ADNP RBM5 NEDD4 FNBP4 TMEM47 MSN SLC39A11 SMC4 SEC24A PRLR MMP16 LIF CDX2 SUDS3 OXR1 ITPRIPL2 MTF2 NUS1 MIER3 TM9SF3
LPCAT1 RNF135 ZNF614 LCOR KBTBD6 ZNF148 FSD1L RPA2 GNAQ CALM1 EXOSC3 CD9 ZNF460 NOTCH2 NTM IDS AC118553.2 CSNK2A1 CTHRC1 NIPAL1 LIMCH1 IL6R PNKD CEP112 CSNK1G1
SSR3 PDAP1 MBTD1 PODXL ZC3HAV1 IL21R CTNNB1 RFFL RRAGD GATM TBC1D20 BRD3 CDK12 SATB2 TSPYL4 RASA1 TMEM170A ARPC5 MTCL2 NR2F2 SCN9A DNMBP PPP1R2 C19orf12 DEPDC1B
TRIM44 CHD7 TRPS1 UGT8 FZD3 TRIM5 MAFG KLHDC10 MAF USP2 NR1D2 COL9A3 CXCL5 ERBIN CLTC PITX1 USP45 KLHL18 ARHGAP29 LRRC8C UBQLN2 SLC12A5 TTC33 EPB41 FNIP2
LEPR KLHL24 NID1 SCYL3 UBR1 GM2A MAPKBP1 WDR47 KPNB1 CHKA RNF217 KLHL15 AHR PSME4 CADM2 BUB3 AFF4 TENT5C KCTD12 YWHAG EDC3 EHF NFAT5 CHI3L1 CPSF6
SOBP PPM1B PSME3 MIS18BP1 CAMK4 TRIO GNA13 TNFAIP2 SENP8 ACTR1A NCS1 FOXG1 VIM TMED7 GPATCH2L MTPN ALDH1A3 WIPF3 PIP4K2B FAM169A MAN1B1 VPS41 LOX STRN EIF1AX
P4HA1 AKAP6 ANTXR1 LDB3 EPC2 SLC33A1 CREBZF LMBR1L SOS1 C12orf76 PLIN3 RABIF LAMA1 ERAP1 RELL1 KMT2D STX16 XPO1 AGO2 LPP NADK PPP4R2 NR6A1 KXD1 TMEM87A
ATF1 TRIM13 EIF2B1 ELOVL5 DLG5 ENDOD1 USP15 HERC2 GNPDA2 UBE2R2 FAM217B SEC24D E2F7 RANBP9 RFX6 HSPH1 RAB14 TRIB3 FST LRP6 GJA1 MTMR9 PPARGC1A PMM2 COMMD2
GALNT3 PUM1 KRT8 MCFD2 RPS6KC1 C2orf72 UFM1 YPEL2 CPEB4 PRKACB UBE3C TNRC6B UBA3 P4HA2 NAA50 TBC1D2B OSBPL1A ZFP36L2 KALRN NR4A2 MOV10 LIFR OTUD4 YME1L1 AC007192.1
RNF44 CKS2 AMOTL2 ADAM10 PIK3R2 MARCHF5 PAFAH1B2 SEC23IP PEDS1 SAMTOR GRHL2 CELF3 EMC4 NDUFS5 PI4K2B NOAZFP LIMS1 USP34 RPS6KA2 DGKH PRKAA2 EGLN2 DSTYK B4GALT1 FOXP4
CHORDC1 NDEL1 MAP3K21 PGM3 CYB561 VCF1 DLGAP1 TIMCC DOCK1 MYDGF FAM220A NIPA1 CD164 FBXL20 ITPK1 SPTY2D1 BCL6 PGM2L1 SAP30 WBP1L CPEB2 H2AZ2 TRIM62 PRR14L ZMYM2
TIA1 AFF3 EXD2 TANK ZNF566 FN1 AZIN1 NAP1L1 WDR1 GABRA2 CTH ERCC3 SEMA6D MAPK6 PDLIM4 TENM3 EXOC4 UBE2K ST3GAL5 PDS5A REEP5 ACBD5 EIF4G2 PTAR1 CELSR3
GFPT2 ARCN1 VKORC1L1 LRCH2 JADE2 CCNE2 NRIP1 TPD52 NCEH1 FKBP1A CYP51A1 CHST2 CBX1 TUSC3 SSBP2 IFNGR2 DCUN1D4 HECW2 SLC38A1 ENTPD1 C3orf38 TMT1A MBNL2 SETD2 MAML1
ZNRF1 ABL1 EML4 AGFG2 ARF4 ZFYVE21 AC069544.1 HCFC2 PXK BTBD7 PI15 WASHC4 ZNF678 SNRNP48 SPEN PELO CTDSP2 AGO1 ABHD2 FAM111A LRRC8B TOGARAM1 KLHL2 C21orf91 DOCK10
PITPNB SLC31A1 YPEL5 YOD1 SUN1 ARIH1 SLC35C1 SP4 SFMBT1 PCM1 PPP1R15B DENND4C CMAS RAB7A TRIM71 HCLS1 PERP MMD GMFB RPL37 ZNF507 SH2B3 FBXW11 FAM171A1 EPHA5
RNF14 TAB2 ST8SIA4 MED26 RASD1 PHC3 BRCA1 PGM1 ABCE1 SIGMAR1 ZFHX3 SLC26A11 TMCC1 SDAD1 UBE2D2 SLC35H1 PLXNC1 FAM110B RRM2B ECT2 PPIL4 SEPTIN7 ZNF585A RHOB MRPL35
DAG1 SATB1 SENP5 AP4E1 ZNF862 PPP1R3B AKAP11 TET3 TNKS GALNT7 IRS4 IQGAP1 MRPL19 BCL10 NHSL3 MYH9 ERLIN1 RBM12 ADAMTS9 PDE7A FHIP2A CCDC43 FOXA1 UGGT1 FLT1
ALG9 CNOT7 ATP2B1 APAF1 LYRM7 PNMA1 SORBS1 PGBD2 RNF168 CCBE1 RAVER2 SUB1 LSM14B SLC11A2 PTTG1IP GMEB2 DNAJC13 AC019117.1 CHML MAN1A2 PTPN20 MAL2 BRIX1 SSX2IP KIF11
IGF2 ITGB1 ZFYVE26 CPOX PTPN11 CPD ADPRHL1 ACVR1 SCAMP1 PANK3 COPS7B CHMP3 CHMP1B ESF1 AP3S1 NR3C2 MEF2D PRDM1 WDR75 RNF157 AFAP1 UHMK1 BIRC6 RBSN NPC2
JDP2 ZFP1 TP53INP1 DCUN1D1 ATP8B2 STAT1 MLLT10 GCLC SEC62 KLF9 PDK4 MANBA TET2 ZNF367 ADARB1 MAPK8 ZBTB34 U2SURP RAB11A NCOA3 SLC44A1 UPF2 GAN ZCCHC2 ADGRL3
DLGAP4 SGPL1 SYNPR PGP LONRF1 NPC1 PPIL3 OGA PPP1R9A PSMD10 B4GALT6 MON2 TRERF1 NUP58 CALD1 CTTNBP2NL ADD1 SNX10 GALNT1 WDFY2 FANCF CHMP4B VPS33A CLDND1 MECP2
FAM168B SH3GL1 TPRG1L PLEKHB2 PC CPNE8 RASGEF1B KLHL7 SPOCK3 WDR4 WDR82 ZFY FMNL2 MFAP3L ELOVL7 TSN DLX1 CECR2 SREK1IP1 CNOT9 ZNF644 PCDH19 ZFAND5 RDH10 TTLL7
INPP4A MLF2 SAMD8 ACP1 RNMT RAB2A DNAJB4 CCNY APBB2 KDM5A ADO DDX46 RHEBL1 THAP12 IER2 NOVA1 LBR SH3KBP1 ANKRA2 NAA25 DUS4L-BCAP29 RSRP1 NAB1 GNPDA1 SPPL3
G3BP2 MPZL2 RABGAP1 WNK1 JOSD1 B4GALT5 LDHA PPP3CA RAP1B TDG DPY19L3 TMEM181 WDR37 URGCP IKBIP DCUN1D3 ITSN1 ADGRL4 GCNT2 BCL2 ATAD2B TENT5A MAOB FUBP3 C8orf44-SGK3
IKZF2 RASGRP3 UBE2V2 ATP7B GTF3C4 MAP3K5 GOLGA1 SLC39A10 JARID2 PPARGC1B NSD1 KPNA4 RAB10 TMC7 LDLR CAMK2N2 LARP4 CAMSAP1 NR5A2 TEAD1 GLI2 DKC1 SKIL ZMYND8 RHEB
SLC37A3 ROCK2 KIF1B CARNMT1 MSANTD4 CMC4 MYZAP FRZB INTS2 EPHA4 EDIL3 MAPK1 PMP2 GPR180 AP1S2 PDHX KIFBP DBF4 USP36 PEG3 REV3L GALNT2 FAM107A CAPN7 SLC41A1
SNTB2 ZFP36L1 GPX3 ARL5B WDR44 AKIRIN2 YTHDF2 SLC4A7 TACC1 SLC71A1 IRF2BP2 PREPL TBL1X MAP3K20 DDAH1 BX470111.1 AC132217.2 PRP4K ZC3H6 FRK GFM1 ICMT GMNN AMOT AC107871.1
GRK5 RNGTT HLF TULP4 HDGFL3 PTGIS NT5C3A ASAP2 ZNF805 SERPINE1 IGF2R SP1 OSBPL8 UBE2O COL12A1 LMOD3 CBX3 ZBTB18 TCF4 UBE2G1 JAG2 APOLD1 GIGYF1 IGF1R POM121C
SNX16 ZDHHC20 BCLAF1 PRUNE2 CCDC6 ENC1 CILK1 PCGF3 SMG7 SLC25A36 ENPP4 NEMP2 EDEM3 PAWR CCNF RAP2B JMJD1C NUCB2 VCL ARHGAP11A RPL26 LMNB2 G3BP1 PNISR SMARCD2
MYO5A ENOX2 FEM1C AL135905.2 SOX11 UGP2 ASCL1 GUCY1A1 ORC2 SNX8 TIMP3 HECTD3 SLC6A6 TADA2B CMTM4 CUL4B EFR3A NAPG DDIT4 DERL1 FGF5 SALL4 KIAA0040 TMOD2 CCNT2
KCTD20 CCND2 HOXB8 PLEKHO2 IAH1 RUBCNL SCML2 AKIRIN1 SETD1B ERO1A NEK4 TNPO3 TRIR CPSF7 PTGFRN CD59 KLF3 SAMD4A BCL9 CEP350 DET1 SAMHD1 MAP3K2 NCK2 ARID3A
NLGN1 PIGA CAMK2N1 NACC2 PLAGL2 PPP3CB ATG12 STRN3 GFOD1 DCTN4 MYOZ2 FSTL1 SOX12 ALG13 LPCAT2 SELENOF PGPEP1 POM121 KIAA0930 SYBU PDE4D AC099850.2 TCP11L1 BNC2 MIER2
FAM91A1 TMTC1 SNX2 PBRM1 TNFSF9 DPYSL2 ANKRD17 LNPK RAB4A RNF149 SMARCE1 PROX1 AC013489.1 TTYH3 WWP1 PSD3 PSMD7 DOCK7 PABPC4L TRIM23 LARP1 WDCP CLCF1 GRK6 FXR1
SLC9A8 FYRD1 YWHAZ MARCHF6 MCC ARL6IP1 BRWD3 STX12 NRP1 PDCD10 ETNK1 CYRIA ATL2 SEC22C CBFB MVB12B SIKE1 CDC34 GOLGA8B B3GNT5 CCDC97 APLP2 SUPT4H1 TGDS ZNF827
FAM219A SEPTIN8 ACAT2 AMOTL1 RASSF2 SLC30A7 HNRNPUL2 LMLN JUN MINPP1 TFDP1 PTPN13 NEDD4L RAI14 SEC31A USP8 ELOVL6 TNRC6A CDC42SE1 STXBP1 TMEM41A BAG2 DDX5 AVL9 PPP2R2B
MBLAC2 VAV2 NECAP1 USP53 CBLB ZFHX4 TAOK1 ZNRF3 LONRF2 NAV3 PDCL BTBD3 PPP1CC VPS36 AC004687.2 RMND5A RAB21 SLC38A7 SOCS6 ELK3 SLC6A9 PHACTR2 SOAT1 CAND1 ZBTB40
MIB1 PHF13 ZNF480 SLC30A4 FAM43A QRFPR EEIG1 PHF6 PPP1R12A ZRANB2 PLCXD2 IRF4 PUM2 CLCC1 TMEM33 SBF1 TWF1 ANKRD52 CEP120 LRRFIP2 AC073508.2 FOXB1 USP37 MAPRE1 BCL2L1
VAT1 ARL8B UBXN4 ATP6V1B2 KDM6B PTPN4 USP21 RC3H2 NPAS2 RARB RGL1 TMEM245 ANLN LAMC1 GSPT1 HOXA1 FNDC3B NEIL2 CD151 EML1 KLHL20 C10orf88 FBXO45 MKRN3 AHNAK
MARCKS ASCC3 POLR1F FBXW7 EEA1 MAST2 TOMM5 BLOC1S6 DDX47 KLF10 WSB1 ATXN1 NFIA DR1 KMT2A SOCS1 CKAP2 GLCCI1 CDK6 IFNAR2 SLC22A23 FAM81A TSEN15 MBNL1 PLXNA2
PER2 SETD5 ARL4A CALML4 PHF20 GPR157 BDKRB2 PELI1 STX7 ZBTB41 ZDBF2 YES1 VPS26B USP32 WDR26 SMUG1 PKDCC ZNF664 PAPOLA CERK SYPL1 ZBTB6 EPDR1 SLC38A2 MYH10
HIF1AN SPIN1 ATRN SON WNT5A USP22 AIDA SBK1 STK35 SPCS3 CDK17 SOCS3 MFSD6 TMEM106B STARD3 KCTD5 TTC17 EFCAB14 PPP2R5C SPG11 WDFY3 ELL2 NFIB ATP11B NIFK
RABGAP1L BAG4 ZBTB7A ADGRA3 JPT2 MAGEE1 AP2A1 KATNAL1 RNF4 ZNF521 BLTP3A ABI2 ZNF770 PTPN21 DENND11 MYCN NECAB1 CCND1 ZIC2 ZNF746 OSBPL3 COX7B ZEB2 DNAJB11 TNKS2
ACTN1 STAG2 PTP4A1 AC055839.2 TRIM33 REEP1 FAM199X RAP2C CLDN12 SIK3 GXYLT1 TENT2 PLPP6 ZCCHC14 C4orf46 ELMO1 KIF3C NUFIP2 MYBL2 PPP1R12B CTDSPL2 MCF2L CPE VASH1 PPP2R1B
EXTL2 PGAP1 UBN1 OVOL1 KCNJ3 CALU MED28 PRDM13 SNAPIN HNRNPA3 SETD3 DYNC1LI2 IBTK SETD7 STAU1 IRS1 PNRC1 PIK3C2B EGFR SFXN1 ELMOD2 ZNF711 RAB23 UHRF2 ATP8B1
MIMS2 CLOCK KDM5B SIAH2 MAP4K4 TIMP2 TMED2 CBX7 BRD1 MAT2A SEMA3A RANBP2 H6PD RORA TRIM37 C6orf89 HIGD1A ITGA6 RNF213 RPUSD4 PPP6R3 CTRL ALDH9A1 ARID4B EGLN3
NEFL RUNX2 HOXD9 UBXN8 TLE1 SH3PXD2A MAP1LC3B DIP2B RNF220 BTBD10 ACAP2 NEBL RBAK INSIG1 IL1A PLXNA1 BCOR MEX3C ZCRB1 ATP7A EAF1 FYCO1 DHX40 ARLN MBD6
DMXL2 NRBP1 SNX18 GOLGA4 SIRT1
